regulation of glutamate receptor clustering
Drosophila melanogaster, Gene Ontology annotations

Any process that modulates the frequency, rate or extent of glutamate receptor clustering.

Identifier: GO:0106104
Parent terms: is a regulation of receptor clustering
Regulates: regulates glutamate receptor clustering
Aspect: biological process
Evidence codes: IMP mutant phenotype

Genes annotated directly (1):
- Rab2 (Rab2): involved in, IMP PMID:28455372
